Relations of Homo sapiens CEL in MSigDB transcription factor motif sets, through Pathway Commons

CEL has its expression controlled by ESRRA; SF1; TCF3; ZEB1.